GO term: metanephric loop of Henle development
Species: Bos taurus
Database: Gene Ontology annotations
Description: The process whose specific outcome is the progression of the metanephric loop of Henle over time, from its formation to the mature structure. The metanephric loop of Henle is a metanephric nephron tubule that connects the proximal convoluted tubule to the distal convoluted tubule in the metanephros.
Identifier: GO:0072236
Synonyms: metanephric intermediate tubule development
Parent terms: is a loop of Henle development; is a metanephric nephron tubule development
Child terms with annotated genes: metanephric ascending thin limb development (3)
Aspect: biological process
Evidence codes: IEA electronic annotation

Genes annotated directly (1):
- POU3F3 (POU class 3 homeobox 3): involved in, IEA

Further genes annotated to more specific terms (2):
PKD1, UMOD
